Organism: Rattus norvegicus
Source: Rat Genome Database disease ontology annotations
Evidence codes: ISO sequence orthology

Genes annotated directly (1):
- Prr12 (proline rich 12): ISO from OMIM; ISO from ClinVar PMID:25741868

Disease: NEUROOCULAR SYNDROME 1
This is a disease that encompasses a broad spectrum of overlapping anomalies, with developmental delay or impaired intellectual development and eye abnormalities that show marked variability.
Identifier: DOID:9004543
Synonyms: PRR12-RELATED CONDITION
Parent terms: is a Neuroocular syndrome
